Organism: Xenopus tropicalis
Source: Gene Ontology annotations
Aspect: biological process
Evidence codes: IBA biological aspect of ancestor

Genes annotated directly: involved in, IBA (5):
ace, ace2, anpep, enpep, ren

GO term: angiotensin maturation
The process leading to the attainment of the full functional capacity of angiotensin by conversion of angiotensinogen into mature angiotensin in the blood.
Identifier: GO:0002003
Parent terms: is a peptide hormone processing; part of regulation of angiotensin levels in blood
